Organism: Homo sapiens
Source: Harmonizome dataset TISSUES Curated Tissue Protein Expression Evidence Scores
Set type: tissue
Association: protein-tissue associations by integrating evidence from manual literature curation
Measurement: association by literature curation

Genes (48):
- A1BG (alpha-1-B glycoprotein)
- AFM (afamin)
- AHSG (alpha 2-HS glycoprotein)
- APLP1 (amyloid beta precursor like protein 1)
- APOC3 (apolipoprotein C3)
- APOD (apolipoprotein D)
- APOE (apolipoprotein E)
- APOH (apolipoprotein H)
- APP (amyloid beta precursor protein)
- BCAN (brevican)
- C4A (complement C4A (Chido/Rodgers blood group))
- C4B (complement C4B (Chido/Rodgers blood group))
- CD14 (CD14 molecule)
- CFH (complement factor H)
- CFI (complement factor I)
- CHGA (chromogranin A)
- CLU (clusterin)
- CP (ceruloplasmin)
- CST3 (cystatin C)
- CX3CL1 (C-X3-C motif chemokine ligand 1)
- DAG1 (dystroglycan 1)
- DKK3 (dickkopf Wnt signaling pathway inhibitor 3)
- F2 (coagulation factor II, thrombin)
- HP (haptoglobin)
- HPX (hemopexin)
- IGF2 (insulin like growth factor 2)
- IGFBP2 (insulin like growth factor binding protein 2)
- IGFBP3 (insulin like growth factor binding protein 3)
- IGFBP6 (insulin like growth factor binding protein 6)
- IGFBP7 (insulin like growth factor binding protein 7)
- IGHA1 (immunoglobulin heavy constant alpha 1)
- KNG1 (kininogen 1)
- LRG1 (leucine rich alpha-2-glycoprotein 1)
- OGN (osteoglycin)
- ORM1 (orosomucoid 1)
- ORM2 (orosomucoid 2)
- PCSK1N (proprotein convertase subtilisin/kexin type 1 inhibitor)
- PTGDS (prostaglandin D2 synthase)
- SERPINA1 (serpin family A member 1)
- SERPINA7 (serpin family A member 7)
- SERPINC1 (serpin family C member 1)
- SERPINF1 (serpin family F member 1)
- SERPING1 (serpin family G member 1)
- SEZ6L2 (seizure related 6 homolog like 2)
- SPARCL1 (SPARC like 1)
- TF (transferrin)
- TNR (tenascin R)
- TTR (transthyretin)

Gene list: spinal column
The series of articulated vertebrae, separated by intervertebral disks and held together by muscles and tendons, that extends from the cranium to the coccyx or the end of the tail, encasing the spinal cord and forming the supporting axis of the body; the spine. (BRENDA Tissue and Enzyme Source Ontology, BTO_0000818)
